Abacavir transport and metabolism
Homo sapiens, Harmonizome dataset Reactome Pathways

Link: http://www.reactome.org/PathwayBrowser/#/R-HSA-2161522
Set type: pathway
Association: protein-pathway associations from curated pathways
Measurement: association by literature curation

Genes (10):
- ABCB1 (ATP binding cassette subfamily B member 1)
- ABCG2 (ATP binding cassette subfamily G member 2 (JR blood group))
- ADH1A (alcohol dehydrogenase 1A (class I), alpha polypeptide)
- GUK1 (guanylate kinase 1)
- MAPDA (N6-Methyl-AMP deaminase)
- NT5C2 (5'-nucleotidase, cytosolic II)
- PCK1 (phosphoenolpyruvate carboxykinase 1)
- SLC22A1 (solute carrier family 22 member 1)
- SLC22A2 (solute carrier family 22 member 2)
- SLC22A3 (solute carrier family 22 member 3)
